Organism: Mus musculus
Source: RegNetwork

Targets (8):
- Hdac2 (histone deacetylase 2)
- Kdm1a (lysine (K)-specific demethylase 1A)
- Rcor1 (REST corepressor 1)
- Rcor3 (REST corepressor 3)
- Gata1 (GATA binding protein 1)
- Hdac1 (histone deacetylase 1)
- Rcor2 (REST corepressor 2)
- Hmg20b (high mobility group 20B)

Regulator: Gfi1b (growth factor independent 1B)
